Gene set: Intercalated Cell Type B (id:344)
Species: Homo sapiens
Database: Enrichr library HuBMAP ASCT plus B augmented w RNAseq Coexpression
Set type: marker genes of a cell type
Resource: https://hubmapconsortium.github.io/ccf-asct-reporter/

Genes (95):
- AGBL4 (AGBL carboxypeptidase 4)
- ANKRD62 (ankyrin repeat domain 62)
- AQP2 (aquaporin 2)
- AQP6 (aquaporin 6)
- ASIC4 (acid sensing ion channel subunit family member 4)
- C4orf50 (chromosome 4 open reading frame 50)
- CATSPER2 (cation channel sperm associated 2)
- CCDC180 (coiled-coil domain containing 180)
- CCDC30 (coiled-coil domain containing 30)
- CDKL1 (cyclin dependent kinase like 1)
- CFAP70 (cilia and flagella associated protein 70)
- CFAP74 (cilia and flagella associated protein 74)
- CRB1 (crumbs cell polarity complex component 1)
- CSMD1 (CUB and Sushi multiple domains 1)
- CYP2F1 (cytochrome P450 family 2 subfamily F member 1)
- DDX4 (DEAD-box helicase 4)
- DGKB (diacylglycerol kinase beta)
- DNAAF1 (dynein axonemal assembly factor 1)
- DNAH10 (dynein axonemal heavy chain 10)
- DNAH7 (dynein axonemal heavy chain 7)
- DNAH9 (dynein axonemal heavy chain 9)
- DNM1P46 (dynamin 1 pseudogene 46)
- DRC3 (dynein regulatory complex subunit 3)
- DRC5 (dynein regulatory complex subunit 5)
- DRC7 (dynein regulatory complex subunit 7)
- ESRRB (estrogen related receptor beta)
- FAM153B (family with sequence similarity 153 member B)
- FAM182B (family with sequence similarity 182 member B)
- FAM27D1 (family with sequence similarity 27 member D1)
- FAM90A24 (family with sequence similarity 90 member A24)
- FER1L5 (fer-1 like family member 5)
- FHAD1 (forkhead associated phosphopeptide binding domain 1)
- GABRG3 (gamma-aminobutyric acid type A receptor subunit gamma3)
- GALNTL5 (polypeptide N-acetylgalactosaminyltransferase like 5)
- GIPR (gastric inhibitory polypeptide receptor)
- GRM7 (glutamate metabotropic receptor 7)
- HYDIN (HYDIN axonemal central pair apparatus protein)
- IL13 (interleukin 13)
- IL3 (interleukin 3)
- IL5 (interleukin 5)
- INSRR (insulin receptor related receptor)
- KCNH4 (potassium voltage-gated channel subfamily H member 4)
- KCNT1 (potassium sodium-activated channel subfamily T member 1)
- KCTD19 (potassium channel tetramerization domain containing 19)
- KIAA2012 (KIAA2012)
- KIF6 (kinesin family member 6)
- KNCN (kinocilin)
- LRRC74B (leucine rich repeat containing 74B)
- MAPT (microtubule associated protein tau)
- MAST1 (microtubule associated serine/threonine kinase 1)
- MCF2L2 (MCF.2 cell line derived transforming sequence-like 2)
- MOBP (myelin associated oligodendrocyte basic protein)
- MYCBPAP (MYCBP associated protein)
- MYH7B (myosin heavy chain 7B)
- MYO15A (myosin XVA)
- MYT1L (myelin transcription factor 1 like)
- NEK5 (NIMA related kinase 5)
- NPHS1 (NPHS1 adhesion molecule, nephrin)
- NTRK1 (neurotrophic receptor tyrosine kinase 1)
- NWD1 (NACHT and WD repeat domain containing 1)
- OR4F17 (olfactory receptor family 4 subfamily F member 17)
- PDCD6IPP2 (PDCD6IP pseudogene 2)
- PDZD7 (PDZ domain containing 7)
- PTPRVP (protein tyrosine phosphatase receptor type V, pseudogene)
- RPS6KA5 (ribosomal protein S6 kinase A5)
- RSPH10B (radial spoke head 10 homolog B)
- SLC17A7 (solute carrier family 17 member 7)
- SLC22A12 (solute carrier family 22 member 12)
- SLC22A24 (solute carrier family 22 member 24)
- SLC22A6 (solute carrier family 22 member 6)
- SLC22A8 (solute carrier family 22 member 8)
- SLC26A4 (solute carrier family 26 member 4)
- SLC4A9 (solute carrier family 4 member 9)
- SLC5A5 (solute carrier family 5 member 5)
- SLC5A8 (solute carrier family 5 member 8)
- SLC60A1 (solute carrier family 60 member 1)
- SPAG6 (sperm associated antigen 6)
- ST8SIA5 (ST8 alpha-N-acetyl-neuraminide alpha-2,8-sialyltransferase 5)
- STRC (stereocilin)
- STRIP2 (striatin interacting protein 2)
- SVOP (SV2 related protein)
- SYP (synaptophysin)
- SYT5 (synaptotagmin 5)
- TBR1 (T-box brain transcription factor 1)
- TMEM145 (transmembrane protein 145)
- TMEM174 (transmembrane protein 174)
- TNR (tenascin R)
- TRIM73 (tripartite motif containing 73)
- TTLL9 (tubulin tyrosine ligase like 9)
- UMOD (uromodulin)
- USP17L11 (ubiquitin specific peptidase 17 like family member 11)
- VWA3A (von Willebrand factor A domain containing 3A)
- WDR31 (WD repeat domain 31)
- WDR93 (WD repeat domain 93)
- ZNF804B (zinc finger protein 804B)
